Organism: Gallus gallus
Source: Gene Ontology annotations
Aspect: biological process
Evidence codes: IEA electronic annotation; ISS sequence or structural similarity

Genes annotated directly (2):
- DRAXIN (dorsal inhibitory axon guidance protein): involved in, IEA
- NFIB (nuclear factor I B): involved in, IEA; ISS

GO term: anterior commissure morphogenesis
Generation of a long process of a CNS neuron, that carries efferent (outgoing) action potentials from the cell body in one half of the cerebral cortex towards target cells in the contralateral half. This axonal process is a member of those that make up the anterior commissure, a small midline fiber tract that lies at the anterior end of the corpus callosum.
Identifier: GO:0021960
Parent terms: is a central nervous system projection neuron axonogenesis; part of telencephalon development
